Organism: Homo sapiens
Source: Harmonizome dataset CM4AI U2OS Cell Map Protein Localization Assemblies
Set type: biological term
Association: protein-biological term associations from integrated AP-MS interactions and IF imaging
Measurement: association by data aggregation

Genes (13):
- BRD8 (bromodomain containing 8)
- CFDP1 (chromatin remodeling protein CFDP1)
- EP400 (E1A binding protein p400)
- EPC1 (enhancer of polycomb 1)
- EPC2 (enhancer of polycomb 2)
- ING3 (inhibitor of growth family member 3)
- KAT5 (lysine acetyltransferase 5)
- KCTD15 (potassium channel tetramerization domain containing 15)
- MBTD1 (mbt domain containing 1)
- MRGBP (MRG domain binding protein)
- RUVBL1 (RuvB like AAA ATPase 1)
- YEATS4 (YEATS domain containing 4)
- ZNHIT1 (zinc finger HIT-type containing 1)

Gene set: NuA4 histone acetyltransferase complex
A complex having histone acetylase activity on chromatin, as well as ATPase, DNA helicase and structural DNA binding activities. The complex is thought to be involved in double-strand DNA break repair. Subunits of the human complex include HTATIP/TIP60, TRRAP, RUVBL1, BUVBL2, beta-actin and BAF53/ACTL6A. In yeast, the complex has 13 subunits, including the catalytic subunit Esa1 (homologous to human Tip60). (Gene Ontology, GO_0035267)
